Organism: Homo sapiens
Source: ChEA3 tissue library, upper GI
Content: genes co-expressed with the factor in samples of this tissue

Co-expressed genes (300):
OAS3, PDIA3, COL17A1, EGFR, GJA3, PKM, HOXC13, VAX2, KRT9, MMP14, ITGB4, CDC25B, ATP1A1, ITGA6, PAX7, SLC7A8, IRAK1, GEMIN8P4, MYOF, NEK2P4, SCD, POLR2A, C1QL4, ADAR, ANXA2P1,
MTX1LP, ISG15, ULBP3, KCNJ5-AS1, TLX1, DEFB126, SLC9A3P2, RANGAP1, VAV2, TIGD3, SSTR5, EN1, HOXD11, SUMF2, YWHAZP2, TSSK6, SLC25A5P5, HMX1, POM121, POTEF, RP11-146E13.5, RP11-989E6.13, HSPE1-MOB4, B4GALT5, UNC13D,
CCDC187, DARS2, FOXM1, MSN, ALG1L6P, HELZ2, LMNB1, RP5-961K14.1, ELF4, PKDREJ, XRCC6P2, G6PD, NCAPD2, ATP2A2, ALX4, FAM53A, SRP9P1, RP11-262H14.5, CDH3, PFN1, EMX1, AL021546.6, MYH9, MYBL2, HOXD12,
EIF5A, HOXD13, AC018641.7, PRPS1P2, RP11-500M8.7, LAMA5, TVP23C-CDRT4, PSPHP1, TEX19, RP11-61N20.3, HDGF, FERMT1, PADI3, MTSS2, FASN, IQCJ-SCHIP1, HOXC10, YWHAG, CAPN1, CS, ADRA1B, TAGLN2, HK2P1, RP11-458F8.1, VOPP1,
ACTBP1, YBX1P2, ACTG1P11, ACTG1P2, EIF4H, ILRUN, IFNL1, LGALS3BP, PRNP, RPS6KA4, UBQLN4P1, ARTN, RP11-343C2.11, EIF4G1, PXN, UBQLN1, CSE1L, SLC7A5, KLK14, MAPRE1, SENP3-EIF4A1, FIBCD1, RP11-571M6.15, TPD52L2, RP11-5P18.10,
RP11-274B21.4, GARS1, NECAB2, RPN2, INHA, HNRNPA1P26, CCT6A, BNC1, SLC39A1, CTD-2033A16.2, NUP188, DUSP5P1, SHMT2, SLC3A2, SNRPFP1, HMGA1P8, RP11-603B24.2, HNRNPA1P59, AC005336.4, KRT74, XRCC6, AGRN, KCNH4, NUP210, HNRNPA1P8,
RP4-734P14.4, CTSZ, RP4-641G12.4, EEF1A1P16, SENP3, TSSK5P, BNIP3P11, KLK6, TPM3, YWHAZP4, ANLN, ARF3, GANAB, PPIAP9, AHCY, GTF2IP5, HTATIP2, RP11-540B6.2, ABHD17AP4, KPNA2, DAMA-236L13.20, KRT8P13, HOXC9, AJUBA, LPCAT1,
PSME2P2, GAPDHP38, HNRNPA3P12, TMX2P1, HSPA9, PSAT1, GAPDHP65, POTEKP, UCN2, RP11-630I5.1, CEP55, POLD2P1, IQGAP1, LHX3, KIFC1, KRT8P14, KRT8P48, RANP1, ACTR2, RFWD3, RP11-244F12.1, KCNN4, ZNF572, NSUN2, RAPGEF1,
OXCT2, RCC2, CCT5, CCNE1, EFHD2, MCM7, MMP13, YBX1, CRYBB2, LMNA, KRT8P18, RP3-323B6.1, DPP7, EIF3B, SAPCD2, ANXA8, OR7C2, WNT3A, ADGRG1, USP32P3, RP11-108O10.8, DIAPH1, YWHAZ, PLK1, ISY1-RAB43,
PCNPP1, IARS2, AZIN1, XPOT, ESPNL, MARS1, RP4-730K3.3, MYO1E, TPX2, CCDC71, GAPDH, VSTM5, ITPRID2, CD44, PLS3, DLST, PRSS23, SF3B3, WNT7B, NONO, GOT2, TMED10P2, APH1A, EEF1A2, RPS2P5,
PPP1R26, YWHAEP5, SLC39A14, ACTG1P15, TP53TG5, RP11-34P13.16, SRC, TAS2R38, ACTBP2, UBE2SP1, GAPDHP58, FSCN1, SH2D2A, SSU72L5, LAMB3, HASPIN, CNOT1, GAPDHP69, AEN, ARHGEF34P, SCDP1, NOLC1, AC002985.3, USP18, SCRN1,
MYBBP1A, CAPRIN1, GRIN2D, DDX60, RP13-39P12.2, CHMP4B, PGAM1, RP11-651P23.4, PLEC, RPL4P1, KLK9, PABPC1, ATP5F1B, GPC1, RP11-565P22.6, KRT8P5, CNOT6LP1, WARS1, CHCHD2P8, ANKRD52, WNT10A, PSPH, CCT5P2, RPL7A, MKI67

Transcription factor: STAT1 (signal transducer and activator of transcription 1)
